L-tyrosine:2-oxoglutarate transaminase activity
Xenopus laevis, Gene Ontology annotations

Catalysis of the reaction: L-tyrosine + 2-oxoglutarate = 3-(4-hydroxyphenyl)pyruvate + L-glutamate.

Identifier: GO:0004838
Synonyms: L-tyrosine-2-oxoglutarate transaminase activity; L-tyrosine:2-oxoglutarate aminotransferase activity
Parent terms: is a aromatic-amino-acid:2-oxoglutarate transaminase activity
Aspect: molecular function
Evidence codes: IEA electronic annotation

Genes annotated directly (1):
- tat.L (tyrosine aminotransferase L homeolog): enables, IEA
